phosphatidylinositol acyl-chain remodeling (GO:0036149)
Mus musculus, miEAA, GO Annotations indirect mature

microRNAs (11):
- mmu-let-7b-5p
- mmu-miR-181a-5p
- mmu-miR-185-5p
- mmu-miR-30e-5p
- mmu-miR-324-3p
- mmu-miR-3473a
- mmu-miR-425-5p
- mmu-miR-669h-3p
- mmu-miR-669k-3p
- mmu-miR-741-3p
- mmu-miR-882
